Organism: Homo sapiens
Source: Gene Ontology annotations
Aspect: molecular function
Evidence codes: IDA direct assay

Genes annotated directly (1):
- OSBPL3 (oxysterol binding protein like 3): enables, IDA (part of regulation of focal adhesion assembly; occurs in endoplasmic reticulum-plasma membrane contact site; has input 1,2-di-O-palmitoyl-sn-glycero-3-phosphocholine; has output 1,2-di-O-palmitoyl-sn-glycero-3-phosphocholine; has output 1-phosphatidyl-1D-myo-inositol 4-phosphate(3-)) PMID:32234213

Further genes annotated to more specific terms (7):
- OSBP (oxysterol binding protein)
- OSBPL10 (oxysterol binding protein like 10)
- OSBPL11 (oxysterol binding protein like 11)
- OSBPL5 (oxysterol binding protein like 5)
- OSBPL6 (oxysterol binding protein like 6)
- OSBPL8 (oxysterol binding protein like 8)
- OSBPL9 (oxysterol binding protein like 9)

GO term: lipid exchange activity
Enables the transfer of a specific lipid molecule from one membrane to another, coupled with the simultaneous counter-transfer of a different lipid molecule in the opposite direction.
Identifier: GO:7770011
Parent terms: is a lipid transfer activity
Child terms with annotated genes: phosphatidylserine-phosphatidylinositol-4-phosphate exchange activity (6); phosphatidylinositol-4-phosphate-cholesterol exchange activity (1)
